MGI Mammalian Phenotype 2017
Organism: Mus musculus
Source: Enrichr
Each entry lists genes associated with a phenotype.

MP:0008859 abnormal hair cycle catagen phase: Maged1, Trpv1, Dsg4, CTSV, Gsdma3
MP:0008861 abnormal hair shedding: Nsun2, Lrig1, Msx2
MP:0008878 abnormal DNA methylation during gametogenesis: Asz1, Mov10l1, Tdrd9
MP:0008879 submandibular gland inflammation: Aire, Ccr7, Il12rb2
MP:0008882 abnormal enterocyte physiology: Myd88, Epcam, Cdh1, Myc, Esr2, Ticam1, Clock
MP:0008884 abnormal enterocyte apoptosis: Tgfb3, Dcc, Tgfb2, Hprt1, Esr2, Map3k8, Trp53
MP:0008885 increased enterocyte apoptosis: Rasa1, Nrip1, Tnfaip8, Terc, Lepr, Pls1, Trp53, Mad2l2
MP:0008891 decreased hepatocyte apoptosis: Stat1, Fas, Trim27, Fasl, Fah
MP:0008893 detached sperm flagellum: Egr4, Nme5, Odf1, Spata6, Esr1, Oaz3, Prss21, Best1
MP:0008894 abnormal intraepithelial T cell morphology: Ptprc, Lck, Foxp3
MP:0008896 increased IgG2c level: Pycard, Il4, Cd79a, Cd274, Nlrp6, Rgs13
MP:0008897 decreased IgG2c level: Cd79a, Cr2, Cd36
MP:0008904 abnormal mammary fat pad morphology: Cav1, Map3k14, Cbl, Edar
MP:0008913 weaving: Grid2, Ltn1, Wnt1
MP:0008917 abnormal oligodendrocyte physiology: Nfasc, Hepacam, Htt, Mlc1, Kif14, Gfap, S1pr5, Clcn2
MP:0008919 fused tarsal bones: Jag2, Foxc1, Ccn3, Fmn1, Fign, Gdf6, Tbx4, Gli3
MP:0008924 decreased cerebellar granule cell number: Grid2, Rpl27a, Pura, Scn8a, Prkab1
MP:0008932 abnormal embryonic tissue physiology: Dido1, Tgs1, Ddx11, Eef2, Lemd2, Vcl
MP:0008933 abnormal motile primary cilium physiology: Dnah11, Cimap3, Bicc1, Noto
MP:0008934 absent choroid plexus: Dmrta2, Lhx5, Fuz
MP:0008939 increased pituitary gland weight: Wwox, Prl, Drd2
MP:0008941 reticulocytopenia: Npm1, Pura, Slc4a1, Ikzf1, Flvcr1
MP:0008956 decreased cellular hemoglobin content: Spta1, Slc11a2, Ank1, Sptb, Jak1, Tmem14c, Slc25a37
MP:0008957 abnormal placenta junctional zone morphology: Ggnbp2, Slk, Alkbh1, Plac1, Fbxl12
MP:0008959 abnormal spongiotrophoblast cell morphology: Socs3, Ddx3x, Ncoa6, Hand1, Peg10, Alkbh1, Ascl2, Elavl1
MP:0008960 abnormal axon pruning: Ngfr, Efnb3, Bdnf, Chn2, Plxna3, Ephb3, Ephb2
MP:0008961 abnormal basal metabolism: Per2, Gdf15, Per1, Igfbp3, Cd36
MP:0008966 abnormal chiasmata formation: Brip1, Mlh1, Exo1, Tex12, Trip13, Hormad2, Hormad1, Tex19.1
MP:0008975 delayed male fertility: Ghr, Akap12, Fshr, Inhba, Fhl5, Alk
MP:0008985 hemimelia: Shh, Zbtb16, Gli3
MP:0008986 abnormal liver parenchyma morphology: Bcr, Grn, Ift88, Rdh10, Met, Slc19a3, Azin1
MP:0008987 abnormal liver lobule morphology: Timp3, Igf2bp1, Fah
MP:0008989 abnormal liver sinusoid morphology: Myb, Nr1h4, Arsg, Ahr, Foxm1, Raf1
MP:0008991 abnormal bile canaliculus morphology: Abcb4, Abcb11, Pctp
MP:0008999 absent anus: T, Wnt5a, Sestd1, Dact1
MP:0009003 abnormal vibrissa number: Eda, Foxc1, Sox18, Hr, Bmp7, Fgfr2, Edar
MP:0009004 progressive hair loss: Cers4, Tmprss6, E2f2, Hr, Gli2, Gsdma3
MP:0009007 short estrous cycle: Cbs, Nos3, Gpr3, Gnrh1
MP:0009018 short estrus: Nhlh2, Timp1, Hoxa5
MP:0009020 prolonged metestrus: Cbs, Nr2f2, Gnrhr, Il2rg, Tac2, Rora, Hoxa5
